GO term: NADH binding
Species: Homo sapiens
Database: Gene Ontology annotations
Description: Binding to the reduced form, NADH, of nicotinamide adenine dinucleotide, a coenzyme involved in many redox and biosynthetic reactions.
Identifier: GO:0070404
Synonyms: NAD (reduced) binding; reduced NAD binding; reduced nicotinamide adenine dinucleotide binding
Parent terms: is a anion binding; is a NAD binding
Aspect: molecular function
Evidence codes: IBA biological aspect of ancestor; IDA direct assay; IPI physical interaction

Genes annotated directly (4):
- AIFM1 (apoptosis inducing factor mitochondria associated 1): enables, IDA PMID:39806100
- RNLS (renalase, FAD dependent amine oxidase): enables, IDA PMID:25531177
- HSD17B8 (hydroxysteroid 17-beta dehydrogenase 8): enables, IDA PMID:25203508
- QDPR (quinoid dihydropteridine reductase): enables, IBA

Shown not to apply (1):
- CRYZ (crystallin zeta): enables, IDA PMID:17497241

Complexes and other annotated entities (1):
- Mitochondrial respiratory chain complex I: enables, IPI PMID:28844695
